# mitochondrial promoter sequence-specific DNA binding

Organism: Canis lupus familiaris
Source: Gene Ontology annotations
Aspect: molecular function
Evidence codes: IBA biological aspect of ancestor; IEA electronic annotation

Binding to a DNA region that controls the transcription of the mitochondrial DNA.

Genes annotated directly (2):
- TFAM (transcription factor A, mitochondrial): enables, IEA
- POLRMT (RNA polymerase mitochondrial): enables, IBA; IEA

Identifier: GO:0001018
Parent terms: is a transcription cis-regulatory region binding
